Set: Plagiocephaly
Species: Homo sapiens
Database: Enrichr library Rare Diseases GeneRIF ARCHS4 Predictions
Set type: genes associated with a disease
Resource: https://www.ncbi.nlm.nih.gov/gene/about-generif

Genes (200):
ABCA2, ADAM11, ADGRB2, ADGRL1, AGAP1, AK5, ANKRD24, APLP1, APP, ARHGAP21, ARHGEF17, ARHGEF25, ARHGEF4, ARNT2, ASPNAT, ATN1, ATP1A2, ATP1A3, ATP1B2, ATP2B2, ATP2B3, B3GAT1, B4GALNT4, BCL2L2, BRSK1,
BRSK2, BSN, CA11, CABP1, CACNG7, CADM3, CADM4, CALM3, CAMK2A, CAMK2B, CASKIN1, CDC42BPB, CELSR2, CEND1, CHD5, CHN1, CHRM1, CLIP3, CLSTN3, CNTNAP1, COBL, CPLX1, CPLX2, CTIF, DAB2IP,
DIRAS2, DLG4, DLGAP1, DNAJB2, DNAJC6, DNM1, DOCK3, EPB41L1, FAIM2, FAM131B, FAM163B, FAM171A1, FBXL16, FBXO2, FMNL2, GABBR1, GABRD, GALNT17, GDI1, GNAO1, GPR37, GPRC5B, GRIN1, GRIN2A, GRM4,
HAPLN4, HCN2, HPCA, HPCAL4, JPH3, KCNA2, KCNC1, KCNJ10, KCNJ4, KCNJ9, KCNQ2, KIF1A, KIF1B, KIF3C, KIF5A, KLC2, KNDC1, LGI3, LMTK3, LYNX1, MAP1A, MAPK4, MAPK8IP1, MAPK8IP2, MAPRE3,
MBP, MDGA1, MEGF8, MGAT5B, MTSS2, MTURN, MYRF, NAPB, NCDN, NCS1, NDRG2, NDRG4, NEO1, NFASC, NGEF, NLGN2, NPTX1, NPTXR, NRXN2, NUAK1, OLFM1, OLFM2, PACSIN1, PALM, PAQR6,
PCDHGC5, PDZD4, PEX5L, PHF24, PHLDB1, PHYHIP, PIP5K1C, PITPNM3, PKD1, PLEKHB1, PLEKHH1, PNMA8B, PPFIA3, PPFIA4, PPP2R2C, PRKAR1B, PRKCZ, PSD, PSD3, PTGDS, PTPRS, RAB6B, RAP1GAP, RAPGEF4, RAPGEF5,
RASGRF1, RIMS3, RP5-1187M17.10, RPH3A, RUNDC3A, SCAMP5, SCN2B, SEPTIN4, SEZ6L2, SLC12A5, SLC17A7, SLC1A2, SLC22A17, SLC25A23, SLC6A17, SLC8A2, SMIM10L2A, SNAP25, SNAP91, SNCB, SNPH, SPTAN1, SPTBN1, SPTBN2, SPTBN4,
SRCIN1, STX1B, STXBP1, SULT4A1, SV2A, SV2B, SYN1, SYN2, SYNGR1, SYP, SYT1, SYT11, SYT7, TEF, THRA, THY1, TLN2, TMEM151B, TPPP, TUBB4A, TYRO3, UNC13A, UNC5A, VSNL1, WASF3
